Organism: Mus musculus
Source: RegNetwork

Targets (2):
Cited4 Gramd1c

Regulator: Ankrd22 (ankyrin repeat domain 22)
